# Laryngeal Diseases

Organism: Homo sapiens
Source: DisGeNET, all sources
Class: Disease or Syndrome

Score 0.1 to 0.3 (1):
TP53

Score below 0.1, mostly text-mined (158):
CDKN2A, CCND1, EGFR, H3P10, BCL2, EIF4E, TRPV1, SERPING1, CDKN1A, CYP1A1, CYP2D6, CTTN, FGF2, GSTP1, GSTT1, IFNG, IGF1, EPCAM, NME1, NT5E, PCNA, TNF, HMGA2, TRPA1, CD163,
HPGDS, SLCO6A1, GSTK1, ADH1B, ACAN, AGER, ALB, APOA1, ATP12A, ATP4A, AVP, BRCA1, BRCA2, CA3, CALCA, CALCR, CALR, CD38, ENTPD5, CD151, CDKN2B, VCAN, CTNNB1, CYLD, DCN,
DDC, DNMT3B, DPP4, TOR1A, EGR1, ERBB2, ERCC5, EZH2, FGFR1, GABPA, GALC, GEM, GNG7, GRN, GSTM1, GSTM3, HIF1A, HTC2, IFNA1, IFNA13, IL1A, IL1B, IL4, IL6, CXCL8,
KIR3DL1, KNG1, KRAS, KRT18, LTBR, MCL1, MLH1, MMP2, MMP8, MMP13, MMP14, MRE11, MUC5AC, MYC, NBN, NFE2L2, NOS1, NOS2, NOVA1, PTPRJ, RAD21, MOK, S100A8, CCL4, SHMT1,
SLC6A8, SOD2, SOX2, SRC, STK11, TAC1, TERT, TGFA, TGFB1, VEGFA, WT1, XRCC1, CHAF1B, ADAM23, SGPL1, MSC, CNOT8, PPIG, RECQL4, CCL4L2, TRAF4, CHAF1A, RAD50, AKR1A1, TUBB3,
EBP, GADD45G, UGT2A1, ADAMTS5, PTP4A3, CRIPTOP6, SMUG1, CNOT7, ASAP1, TUBE1, UGT1A7, FBLIM1, THAP1, ZNF654, NLRP2, SLC12A9, GOPC, ANKRD36B, RBM15, TRPM8, CDC73, BCL2L12, LYPD4, MLKL, NUTM1,
GNAT3, CCL4L1, MIR122, MIR137, MIR145, MIR146A, MIR363, MUC5B

UMLS: C0023051
